Gene list: response to hydroperoxide
Species: Homo sapiens
Database: Harmonizome dataset GO Biological Process Annotations 2025
Description: Any process that results in a change in state or activity of a cell or an organism (in terms of movement, secretion, enzyme production, gene expression, etc.) as a result of a hydroperoxide stimulus. Hydroperoxides are monosubstitution products of hydrogen peroxide, HOOH. (Gene Ontology, GO_0033194)
Link: http://amigo.geneontology.org/amigo/term/GO:0033194
Set type: biological process
Association: gene-biological process associations from curated gene annotations
Measurement: association by literature curation

Genes (8):
GPX3, DAPK1, XRCC1, DAND5, APOA4, PRKCD, RNF112, PRKD1
